Organism: Homo sapiens
Source: miEAA, miRTarBase mature

microRNAs (2):
hsa-miR-455-5p, hsa-miR-877-3p

microRNA set: BCDIN3D
